Organism: Mus musculus
Source: CellMarker 2.0
Tissue: Epithelium
Condition: normal

Marker genes (1):
- Slc26a4 (solute carrier family 26, member 4): review (PMID 31253652)

Cell type: Type B intercalated cell (Type B IC), Epithelium
Cell Ontology: CL:0002201
Papers: Renal-Tubule Epithelial Cell Nomenclature for Single-Cell RNA-Sequencing Studies. Journal of the American Society of Nephrology : JASN 2019 (PMID 31253652)
